CTC-281B15.1
Homo sapiens, miEAA, NPInter precursor

microRNAs (5):
hsa-mir-148a hsa-mir-148b hsa-mir-150 hsa-mir-216b hsa-mir-451a
